GO term: carboxy-lyase activity
Species: Candida parapsilosis CDC317
Database: Gene Ontology annotations
Description: Catalysis of the nonhydrolytic addition or removal of a carboxyl group to or from a compound.
Identifier: GO:0016831
Synonyms: decarboxylase activity
Parent terms: is a carbon-carbon lyase activity
Child terms with annotated genes: phosphoenolpyruvate carboxykinase activity (1)
Aspect: molecular function
Evidence codes: IEA electronic annotation

Genes annotated directly (3):
- MVD (diphosphomevalonate decarboxylase): enables, IEA
- PDC11 (indolepyruvate decarboxylase 1): enables, IEA
- CPAR2_405780 (alpha-keto acid decarboxylase family protein): enables, IEA

Further genes annotated to more specific terms (1):
PCK1
